Organism: Mus musculus
Source: Mouse Genome Informatics, Mammalian Phenotype annotations of single-gene genotypes

Genes whose perturbation gives this phenotype (1):
- Rint1 (RAD50 interactor 1): Rint1<tm1Whl>/Rint1<+> PMID:17470549

Phenotype: increased keratoacanthoma incidence
greater than the expected number of low-grade skin tumors that originate in the pilosebaceous glands and closely resemble squamous cell carcinoma, occurring in a specific population in a given time period; keratoacanthomas are spontaneously regressing growths that rarely develop into invasive or metastatic carcinoma; in rare instances, multiple keratoacanthomas are associated with a disease process called Muir-Torre syndrome
Identifier: MP:0013488
Parent terms: is a increased skin tumor incidence
